GO term: cellular hyperosmotic salinity response
Species: Saccharomyces cerevisiae S288C
Database: Gene Ontology annotations
Description: Any process that results in a change in state or activity of a cell (in terms of movement, secretion, enzyme production, gene expression, etc.) as a result of detection of, or exposure to, an increase in the concentration of salt (particularly but not exclusively sodium and chloride ions) in the environment.
Identifier: GO:0071475
Synonyms: cellular response to hyperosmotic salt stress
Parent terms: is a hyperosmotic salinity response; is a cellular response to salt stress; is a cellular hyperosmotic response
Aspect: biological process
Evidence codes: IGI genetic interaction; IMP mutant phenotype

Genes annotated directly (4):
- CRZ1 (DNA-binding transcription factor CRZ1): involved in, IMP PMID:11523797; IMP PMID:9407035; IMP PMID:9559673
- MSN1 (Msn1p): involved in, IGI with HOT1 PMID:10409737; IMP PMID:10409737
- CDC55 (protein phosphatase 2A regulatory subunit CDC55): involved in, IMP PMID:23275436
- GUP2 (putative O-acyltransferase): involved in, IGI with GPD1, GUP1 PMID:10931309
